Factor: ZBTB2 (zinc finger and BTB domain containing 2) (part 2 of 4)
Species: Homo sapiens
Database: GTRD 20.06
Method: at least one ChIP-seq meta-cluster of the factor in the promoter, -1000 to +100 bp from the transcription start site

Bound genes, continued:
ENSG00000166848, ENSG00000167774, ENSG00000167807, ENSG00000168852, ENSG00000169093, ENSG00000170919, ENSG00000171714, ENSG00000172014, ENSG00000173366, ENSG00000175170, ENSG00000176124, ENSG00000176222, ENSG00000177337, ENSG00000177418, ENSG00000177855, ENSG00000178636, ENSG00000178734, ENSG00000179038, ENSG00000180071, ENSG00000181222, ENSG00000181741, ENSG00000182621, ENSG00000183308, ENSG00000183586, ENSG00000183674,
ENSG00000184220, ENSG00000184414, ENSG00000185168, ENSG00000186301, ENSG00000186369, ENSG00000186854, ENSG00000187172, ENSG00000188223, ENSG00000188365, ENSG00000196295, ENSG00000196605, ENSG00000196741, ENSG00000197099, ENSG00000197536, ENSG00000197670, ENSG00000197912, ENSG00000197943, ENSG00000198211, ENSG00000202360, ENSG00000203321, ENSG00000203441, ENSG00000203497, ENSG00000203546, ENSG00000203709, ENSG00000203804,
ENSG00000204003, ENSG00000204860, ENSG00000205360, ENSG00000205361, ENSG00000205625, ENSG00000205822, ENSG00000206120, ENSG00000206549, ENSG00000211808, ENSG00000212528, ENSG00000213160, ENSG00000213172, ENSG00000213228, ENSG00000213310, ENSG00000213355, ENSG00000213443, ENSG00000213526, ENSG00000213644, ENSG00000213783, ENSG00000213885, ENSG00000213888, ENSG00000213904, ENSG00000214106, ENSG00000214145, ENSG00000214222,
ENSG00000214347, ENSG00000214369, ENSG00000214659, ENSG00000214807, ENSG00000214826, ENSG00000214999, ENSG00000215006, ENSG00000215086, ENSG00000215177, ENSG00000215296, ENSG00000215380, ENSG00000215447, ENSG00000215790, ENSG00000215838, ENSG00000215878, ENSG00000216378, ENSG00000216519, ENSG00000216523, ENSG00000216621, ENSG00000216906, ENSG00000217372, ENSG00000217801, ENSG00000217862, ENSG00000220347, ENSG00000220412,
ENSG00000221514, ENSG00000221857, ENSG00000223282, ENSG00000223349, ENSG00000223398, ENSG00000223419, ENSG00000223458, ENSG00000223473, ENSG00000223478, ENSG00000223479, ENSG00000223503, ENSG00000223508, ENSG00000223605, ENSG00000223734, ENSG00000223768, ENSG00000223813, ENSG00000223843, ENSG00000224001, ENSG00000224032, ENSG00000224043, ENSG00000224086, ENSG00000224110, ENSG00000224157, ENSG00000224311, ENSG00000224321,
ENSG00000224366, ENSG00000224441, ENSG00000224467, ENSG00000224616, ENSG00000224680, ENSG00000224701, ENSG00000224786, ENSG00000225046, ENSG00000225173, ENSG00000225185, ENSG00000225216, ENSG00000225292, ENSG00000225336, ENSG00000225347, ENSG00000225360, ENSG00000225407, ENSG00000225446, ENSG00000225506, ENSG00000225511, ENSG00000225672, ENSG00000225730, ENSG00000225746, ENSG00000225760, ENSG00000225813, ENSG00000225850,
ENSG00000225914, ENSG00000225938, ENSG00000225969, ENSG00000225975, ENSG00000225979, ENSG00000226024, ENSG00000226025, ENSG00000226048, ENSG00000226142, ENSG00000226200, ENSG00000226212, ENSG00000226239, ENSG00000226419, ENSG00000226445, ENSG00000226659, ENSG00000226668, ENSG00000226747, ENSG00000226840, ENSG00000226875, ENSG00000226881, ENSG00000226912, ENSG00000226954, ENSG00000226962, ENSG00000226968, ENSG00000227008,
ENSG00000227036, ENSG00000227195, ENSG00000227236, ENSG00000227245, ENSG00000227398, ENSG00000227486, ENSG00000227487, ENSG00000227492, ENSG00000227775, ENSG00000227790, ENSG00000227803, ENSG00000227838, ENSG00000227907, ENSG00000227946, ENSG00000228015, ENSG00000228043, ENSG00000228144, ENSG00000228274, ENSG00000228288, ENSG00000228322, ENSG00000228327, ENSG00000228340, ENSG00000228393, ENSG00000228432, ENSG00000228506,
ENSG00000228512, ENSG00000228590, ENSG00000228616, ENSG00000228624, ENSG00000228703, ENSG00000228721, ENSG00000228757, ENSG00000228782, ENSG00000228791, ENSG00000228839, ENSG00000228933, ENSG00000228953, ENSG00000229017, ENSG00000229036, ENSG00000229112, ENSG00000229204, ENSG00000229276, ENSG00000229291, ENSG00000229331, ENSG00000229388, ENSG00000229421, ENSG00000229498, ENSG00000229609, ENSG00000229703, ENSG00000229766,
ENSG00000229921, ENSG00000229922, ENSG00000229931, ENSG00000230104, ENSG00000230124, ENSG00000230142, ENSG00000230157, ENSG00000230185, ENSG00000230415, ENSG00000230438, ENSG00000230501, ENSG00000230515, ENSG00000230555, ENSG00000230585, ENSG00000230618, ENSG00000230641, ENSG00000230731, ENSG00000230866, ENSG00000230899, ENSG00000230955, ENSG00000231031, ENSG00000231150, ENSG00000231207, ENSG00000231231, ENSG00000231424,
ENSG00000231454, ENSG00000231512, ENSG00000231547, ENSG00000231584, ENSG00000231625, ENSG00000231703, ENSG00000231793, ENSG00000231840, ENSG00000231856, ENSG00000231909, ENSG00000231920, ENSG00000231933, ENSG00000231976, ENSG00000231991, ENSG00000232022, ENSG00000232063, ENSG00000232065, ENSG00000232104, ENSG00000232118, ENSG00000232142, ENSG00000232202, ENSG00000232480, ENSG00000232503, ENSG00000232504, ENSG00000232630,
ENSG00000232696, ENSG00000232756, ENSG00000232788, ENSG00000232909, ENSG00000232983, ENSG00000233008, ENSG00000233081, ENSG00000233352, ENSG00000233487, ENSG00000233492, ENSG00000233509, ENSG00000233547, ENSG00000233672, ENSG00000233720, ENSG00000233766, ENSG00000233806, ENSG00000233825, ENSG00000233860, ENSG00000233975, ENSG00000234008, ENSG00000234174, ENSG00000234233, ENSG00000234279, ENSG00000234283, ENSG00000235009,
ENSG00000235021, ENSG00000235035, ENSG00000235044, ENSG00000235181, ENSG00000235237, ENSG00000235267, ENSG00000235280, ENSG00000235308, ENSG00000235366, ENSG00000235371, ENSG00000235790, ENSG00000235910, ENSG00000236021, ENSG00000236153, ENSG00000236255, ENSG00000236269, ENSG00000236307, ENSG00000236352, ENSG00000236405, ENSG00000236504, ENSG00000236514, ENSG00000236527, ENSG00000236542, ENSG00000236583, ENSG00000236658,
ENSG00000236711, ENSG00000236773, ENSG00000236816, ENSG00000236993, ENSG00000237004, ENSG00000237054, ENSG00000237073, ENSG00000237092, ENSG00000237126, ENSG00000237158, ENSG00000237166, ENSG00000237193, ENSG00000237265, ENSG00000237298, ENSG00000237453, ENSG00000237557, ENSG00000237585, ENSG00000237786, ENSG00000237879, ENSG00000237920, ENSG00000237945, ENSG00000237947, ENSG00000237980, ENSG00000237987, ENSG00000238132,
ENSG00000238143, ENSG00000238164, ENSG00000238166, ENSG00000238221, ENSG00000238279, ENSG00000238344, ENSG00000239828, ENSG00000239899, ENSG00000239944, ENSG00000239969, ENSG00000240006, ENSG00000240050, ENSG00000240328, ENSG00000240524, ENSG00000240667, ENSG00000240777, ENSG00000240790, ENSG00000240875, ENSG00000241146, ENSG00000242073, ENSG00000242262, ENSG00000242387, ENSG00000242444, ENSG00000242507, ENSG00000242791,
ENSG00000243022, ENSG00000243024, ENSG00000243295, ENSG00000243300, ENSG00000243491, ENSG00000244065, ENSG00000244086, ENSG00000244153, ENSG00000244283, ENSG00000244300, ENSG00000244310, ENSG00000244422, ENSG00000244513, ENSG00000244573, ENSG00000244619, ENSG00000244668, ENSG00000244879, ENSG00000245322, ENSG00000245330, ENSG00000245526, ENSG00000245552, ENSG00000245750, ENSG00000245904, ENSG00000245958, ENSG00000246250,
ENSG00000246323, ENSG00000247199, ENSG00000247317, ENSG00000247324, ENSG00000247570, ENSG00000247699, ENSG00000247735, ENSG00000248050, ENSG00000248121, ENSG00000248161, ENSG00000248235, ENSG00000248503, ENSG00000248587, ENSG00000248652, ENSG00000248727, ENSG00000248795, ENSG00000248846, ENSG00000248903, ENSG00000248926, ENSG00000248993, ENSG00000248996, ENSG00000249216, ENSG00000249319, ENSG00000249406, ENSG00000249421,
ENSG00000249540, ENSG00000249572, ENSG00000249679, ENSG00000249738, ENSG00000249755, ENSG00000249773, ENSG00000249898, ENSG00000250027, ENSG00000250115, ENSG00000250195, ENSG00000250222, ENSG00000250264, ENSG00000250309, ENSG00000250508, ENSG00000250519, ENSG00000250600, ENSG00000250622, ENSG00000250634, ENSG00000250654, ENSG00000250705, ENSG00000250770, ENSG00000250910, ENSG00000250914, ENSG00000251079, ENSG00000251118,
ENSG00000251151, ENSG00000251161, ENSG00000251235, ENSG00000251357, ENSG00000251445, ENSG00000251450, ENSG00000251516, ENSG00000251535, ENSG00000251550, ENSG00000251583, ENSG00000251604, ENSG00000252211, ENSG00000252839, ENSG00000253133, ENSG00000253172, ENSG00000253234, ENSG00000253290, ENSG00000253326, ENSG00000253410, ENSG00000253445, ENSG00000253535, ENSG00000253549, ENSG00000253552, ENSG00000253553, ENSG00000253603,
ENSG00000253605, ENSG00000253630, ENSG00000253633, ENSG00000253669, ENSG00000253677, ENSG00000253720, ENSG00000253771, ENSG00000253821, ENSG00000253865, ENSG00000253882, ENSG00000253966, ENSG00000254027, ENSG00000254042, ENSG00000254279, ENSG00000254363, ENSG00000254456, ENSG00000254536, ENSG00000254554, ENSG00000254610, ENSG00000254678, ENSG00000254699, ENSG00000254762, ENSG00000254791, ENSG00000254854, ENSG00000254893,
ENSG00000254906, ENSG00000254929, ENSG00000255045, ENSG00000255050, ENSG00000255052, ENSG00000255054, ENSG00000255093, ENSG00000255104, ENSG00000255121, ENSG00000255136, ENSG00000255159, ENSG00000255254, ENSG00000255267, ENSG00000255292, ENSG00000255326, ENSG00000255401, ENSG00000255518, ENSG00000255533, ENSG00000255568, ENSG00000255663, ENSG00000255672, ENSG00000255790, ENSG00000255864, ENSG00000255872, ENSG00000255900,
ENSG00000256007, ENSG00000256028, ENSG00000256035, ENSG00000256164, ENSG00000256206, ENSG00000256377, ENSG00000256379, ENSG00000256385, ENSG00000256514, ENSG00000256591, ENSG00000256594, ENSG00000256632, ENSG00000256646, ENSG00000256725, ENSG00000256826, ENSG00000256861, ENSG00000256925, ENSG00000256950, ENSG00000256966, ENSG00000256982, ENSG00000256984, ENSG00000257129, ENSG00000257135, ENSG00000257221, ENSG00000257433,
ENSG00000257489, ENSG00000257512, ENSG00000257767, ENSG00000257800, ENSG00000257808, ENSG00000257830, ENSG00000258017, ENSG00000258101, ENSG00000258230, ENSG00000258253, ENSG00000258256, ENSG00000258325, ENSG00000258404, ENSG00000258446, ENSG00000258457, ENSG00000258469, ENSG00000258570, ENSG00000258591, ENSG00000258633, ENSG00000258658, ENSG00000258665, ENSG00000258704, ENSG00000258881, ENSG00000258941, ENSG00000258957,
ENSG00000258989, ENSG00000258999, ENSG00000259054, ENSG00000259059, ENSG00000259068, ENSG00000259130, ENSG00000259132, ENSG00000259164, ENSG00000259250, ENSG00000259275, ENSG00000259279, ENSG00000259288, ENSG00000259337, ENSG00000259338, ENSG00000259349, ENSG00000259354, ENSG00000259372, ENSG00000259466, ENSG00000259474, ENSG00000259498, ENSG00000259564, ENSG00000259580, ENSG00000259630, ENSG00000259669, ENSG00000259717,
ENSG00000259738, ENSG00000259753, ENSG00000259755, ENSG00000259784, ENSG00000259864, ENSG00000259867, ENSG00000259910, ENSG00000259923, ENSG00000259953, ENSG00000259984, ENSG00000260000, ENSG00000260007, ENSG00000260057, ENSG00000260081, ENSG00000260093, ENSG00000260101, ENSG00000260148, ENSG00000260156, ENSG00000260173, ENSG00000260209, ENSG00000260213, ENSG00000260233, ENSG00000260249, ENSG00000260274, ENSG00000260281,
ENSG00000260338, ENSG00000260342, ENSG00000260411, ENSG00000260420, ENSG00000260430, ENSG00000260493, ENSG00000260498, ENSG00000260526, ENSG00000260565, ENSG00000260571, ENSG00000260608, ENSG00000260624, ENSG00000260669, ENSG00000260678, ENSG00000260702, ENSG00000260742, ENSG00000260774, ENSG00000260806, ENSG00000260992, ENSG00000261007, ENSG00000261067, ENSG00000261071, ENSG00000261349, ENSG00000261416, ENSG00000261423,
ENSG00000261431, ENSG00000261459, ENSG00000261485, ENSG00000261514, ENSG00000261522, ENSG00000261553, ENSG00000261717, ENSG00000261884, ENSG00000262235, ENSG00000262560, ENSG00000262651, ENSG00000262660, ENSG00000262681, ENSG00000262691, ENSG00000263020, ENSG00000263125, ENSG00000263237, ENSG00000263307, ENSG00000263370, ENSG00000263482, ENSG00000263809, ENSG00000264029, ENSG00000264031, ENSG00000264057, ENSG00000264093,
ENSG00000264138, ENSG00000264289, ENSG00000264300, ENSG00000264431, ENSG00000264443, ENSG00000264488, ENSG00000264775, ENSG00000264813, ENSG00000264845, ENSG00000264860, ENSG00000264970, ENSG00000265469, ENSG00000265907, ENSG00000266036, ENSG00000266202, ENSG00000266302, ENSG00000266441, ENSG00000266955, ENSG00000266959, ENSG00000266969, ENSG00000267001, ENSG00000267002, ENSG00000267036, ENSG00000267059, ENSG00000267084,
ENSG00000267110, ENSG00000267120, ENSG00000267173, ENSG00000267174, ENSG00000267191, ENSG00000267239, ENSG00000267241, ENSG00000267261, ENSG00000267278, ENSG00000267280, ENSG00000267299, ENSG00000267325, ENSG00000267335, ENSG00000267395, ENSG00000267396, ENSG00000267471, ENSG00000267477, ENSG00000267490, ENSG00000267552, ENSG00000267582, ENSG00000267595, ENSG00000267598, ENSG00000267618, ENSG00000267676, ENSG00000267760,
ENSG00000267852, ENSG00000267858, ENSG00000267986, ENSG00000268061, ENSG00000268107, ENSG00000268133, ENSG00000268173, ENSG00000268186, ENSG00000268230, ENSG00000268267, ENSG00000268750, ENSG00000268784, ENSG00000268790, ENSG00000268858, ENSG00000268870, ENSG00000268889, ENSG00000269026, ENSG00000269038, ENSG00000269118, ENSG00000269139, ENSG00000269145, ENSG00000269181, ENSG00000269242, ENSG00000269388, ENSG00000269476,
ENSG00000269514, ENSG00000269533, ENSG00000269859, ENSG00000269954, ENSG00000269961, ENSG00000270024, ENSG00000270177, ENSG00000270316, ENSG00000270330, ENSG00000270344, ENSG00000270435, ENSG00000270549, ENSG00000270604, ENSG00000270673, ENSG00000270775, ENSG00000270876, ENSG00000270917, ENSG00000270977, ENSG00000270982, ENSG00000271002, ENSG00000271099, ENSG00000271119, ENSG00000271190, ENSG00000271192, ENSG00000271216,
ENSG00000271253, ENSG00000271298, ENSG00000271443, ENSG00000271495, ENSG00000271500, ENSG00000271538, ENSG00000271616, ENSG00000271849, ENSG00000271853, ENSG00000271855, ENSG00000271857, ENSG00000271888, ENSG00000271949, ENSG00000271991, ENSG00000272057, ENSG00000272081, ENSG00000272104, ENSG00000272146, ENSG00000272162, ENSG00000272205, ENSG00000272250, ENSG00000272259, ENSG00000272269, ENSG00000272277, ENSG00000272282,
ENSG00000272438, ENSG00000272459, ENSG00000272525, ENSG00000272617, ENSG00000272663, ENSG00000272721, ENSG00000272741, ENSG00000272762, ENSG00000272772, ENSG00000272896, ENSG00000272921, ENSG00000272933, ENSG00000272969, ENSG00000272994, ENSG00000273004, ENSG00000273015, ENSG00000273049, ENSG00000273129, ENSG00000273137, ENSG00000273179, ENSG00000273184, ENSG00000273189, ENSG00000273249, ENSG00000273257, ENSG00000273269,
ENSG00000273297, ENSG00000273432, ENSG00000273537, ENSG00000273674, ENSG00000273724, ENSG00000274086, ENSG00000274154, ENSG00000274173, ENSG00000274269, ENSG00000274322, ENSG00000274381, ENSG00000274562, ENSG00000274579, ENSG00000274717, ENSG00000274721, ENSG00000274798, ENSG00000274823, ENSG00000274835, ENSG00000274977, ENSG00000275157, ENSG00000275198, ENSG00000275294, ENSG00000275386, ENSG00000275406, ENSG00000275645,
ENSG00000275944, ENSG00000276089, ENSG00000276206, ENSG00000276210, ENSG00000276678, ENSG00000276685, ENSG00000276718, ENSG00000276892, ENSG00000277040, ENSG00000277103, ENSG00000277108, ENSG00000277112, ENSG00000277324, ENSG00000277357, ENSG00000277427, ENSG00000277444, ENSG00000277460, ENSG00000277509, ENSG00000277583, ENSG00000277737, ENSG00000277922, ENSG00000277986, ENSG00000278013, ENSG00000278039, ENSG00000278077,
ENSG00000278324, ENSG00000278893, ENSG00000278901, ENSG00000278928, ENSG00000278941, ENSG00000278952, ENSG00000278982, ENSG00000279014, ENSG00000279035, ENSG00000279048, ENSG00000279063, ENSG00000279066, ENSG00000279068, ENSG00000279069, ENSG00000279114, ENSG00000279126, ENSG00000279129, ENSG00000279135, ENSG00000279174, ENSG00000279183, ENSG00000279227, ENSG00000279243, ENSG00000279253, ENSG00000279259, ENSG00000279271,
ENSG00000279300, ENSG00000279306, ENSG00000279340, ENSG00000279368, ENSG00000279407, ENSG00000279410, ENSG00000279472, ENSG00000279498, ENSG00000279546, ENSG00000279579, ENSG00000279613, ENSG00000279619, ENSG00000279620, ENSG00000279673, ENSG00000279698, ENSG00000279708, ENSG00000279711, ENSG00000279742, ENSG00000279753, ENSG00000279796, ENSG00000279799, ENSG00000279840, ENSG00000279877, ENSG00000279884, ENSG00000279886,
ENSG00000279907, ENSG00000279930, ENSG00000279977, ENSG00000279983, ENSG00000279988, ENSG00000280022, ENSG00000280032, ENSG00000280046, ENSG00000280053, ENSG00000280068, ENSG00000280132, ENSG00000280136, ENSG00000280177, ENSG00000280233, ENSG00000280247, ENSG00000280303, ENSG00000280320, ENSG00000280331, ENSG00000280359, ENSG00000280365, ENSG00000280367, ENSG00000280379, ENSG00000280381, ENSG00000280400, ENSG00000280401,
ENSG00000280403, ENSG00000280440, ENSG00000280537, ENSG00000280560, ENSG00000280607, ENSG00000280671, ENSG00000280734, ENSG00000280778, ENSG00000280890, ENSG00000280916, ENSG00000281126, ENSG00000281348, ENSG00000281501, ENSG00000281656, ENSG00000281808, ENSG00000282024, ENSG00000282199, ENSG00000282278, ENSG00000282508, ENSG00000282527, ENSG00000282682, ENSG00000282836, ENSG00000282840, ENSG00000282870, ENSG00000282996,
ENSG00000283010, ENSG00000283138, ENSG00000283142, ENSG00000283151, ENSG00000283162, ENSG00000283186, ENSG00000283189, ENSG00000283208, ENSG00000283224, ENSG00000283263, ENSG00000283352, ENSG00000283515, ENSG00000283528, ENSG00000283563, ENSG00000283580, ENSG00000283627, ENTPD1-AS1, ENTPD2, ENTPD3-AS1, ENTPD6, ENTPD7, EOGT, EOLA1, EOLA1-DT, EOLA2,
EOLA2-DT, EOMES, EP400, EPB41L4B, EPC2, EPCIP-AS1, EPDR1, EPG5, EPHA1, EPHB1, EPHB3, EPHB4, EPHB6, EPHX1, EPHX2, EPM2A-DT, EPM2AIP1, EPN3, EPO, EPOR, EPPIN, EPRS1, EPS8L1, ERAP1, ERAS,
ERBB3, ERBIN, ERC1, ERC2, ERCC1, ERCC4, ERCC5, ERCC6, ERFE, ERG28, ERGIC3, ERI1, ERI2, ERLIN2, ERMAP, ERMN, ERMP1, ERP29, ESAM, ESAM-AS1, ESCO1, ESF1, ESPL1, ESPN, ESPNL,
ESR1, ESR2, ESRP1, ESRP2, ESRRA, ESS2, ESYT1, ESYT2, ETFB, ETFBKMT, ETFDH, ETNK1, ETS2, ETV4, EVC2, EVI2A, EVL, EWSR1, EXD1, EXD2, EXD3, EXO1, EXOC3L1, EXOC3L4, EXOC5,
EXOC6B, EXOC7, EXOC8, EXOG, EXOSC10, EXOSC2, EXOSC3, EXOSC4, EXOSC5, EXOSC6, EXOSC7, EXT2, EXTL3, EYA3, EZH1, EZH2, F11-AS1, F12, F13A1, F2R, F5, F8, FA2H, FAABTP, FAAP100,
FAAP20, FAAP24, FABP1, FABP5P5, FADD, FADS1, FADS2, FAF2, FAIM2, FALEC, FAM107B, FAM110A, FAM111A, FAM111A-DT, FAM114A2, FAM117A, FAM117B, FAM120B, FAM131C, FAM133B, FAM133GP, FAM135A-AS1, FAM13A, FAM151B-DT, FAM156A,
FAM157A, FAM161B, FAM162A, FAM167A, FAM171A2, FAM174A, FAM174A-DT, FAM177B, FAM178B, FAM187A, FAM193B, FAM209A, FAM219B, FAM21EP, FAM220A, FAM221A, FAM222A, FAM222B, FAM225A, FAM225B, FAM227A, FAM227B, FAM228B, FAM229B, FAM234A,
FAM234B, FAM241B, FAM247B, FAM24B, FAM27B, FAM32A, FAM3C, FAM43A, FAM50B, FAM66B, FAM66C, FAM76A, FAM78B, FAM86C2P, FAM86JP, FAM86KP, FAM89B, FANCA, FANCI, FANCL, FAR1, FAR2-AS1, FAR2P2, FAR2P3, FARP1,
FAS, FASN, FASTKD3, FASTKD4, FASTKD5, FAT3, FAU, FAUP4, FAXC, FBF1, FBL, FBRS, FBXL14, FBXL15, FBXL16, FBXL19, FBXL19-AS1, FBXL2, FBXL20, FBXL5, FBXL6, FBXL8, FBXL9P, FBXO15, FBXO16,
FBXO17, FBXO2, FBXO24, FBXO25, FBXO30, FBXO31, FBXO33, FBXO34, FBXO34-AS1, FBXO36, FBXO38, FBXO4, FBXO42, FBXO43, FBXO44, FBXO46, FBXO5, FBXO6, FBXO7, FBXO9, FBXW5, FBXW7, FCAMR, FCF1P4, FCGRT,
FCHO1, FCHO2, FCHSD2, FCRL2, FCRL3-AS1, FCSK, FDX2, FDXACB1, FEM1A, FEM1B, FER, FER1L4, FERMT1, FERMT2, FEZ2, FGD4, FGD6, FGF12-AS1, FGF13, FGF14-AS2, FGF17, FGF18, FGF19, FGF22, FGF7,
FGF8, FGF9, FGFBP2, FGFR1OP2, FGFR2, FGFR3P6, FGFR4, FHAD1, FHIP2A, FHL1, FHL1P1, FHL2, FHOD3, FIBP, FIG4, FIGN, FIGNL1, FIP1L1, FIRRE, FIS1, FITM2, FKBP10, FKBP11, FKBP15, FKBP1A,
FKBP3, FKBP4, FKBP7, FKBP8, FKBP9P1, FKRP, FLAD1, FLG-AS1, FLI1, FLII, FLJ30679, FLJ33534, FLNA, FLNB, FLNC-AS1, FLRT3, FLT3LG, FLVCR2, FLYWCH1, FLYWCH2, FMC1, FMC1-LUC7L2, FMNL1, FMNL3, FMO4,
FMO5, FMR1, FMR1-AS1, FN3K, FNBP4, FNDC1, FNDC11, FNDC5, FNTB, FOCAD, FOSB, FOXA1, FOXA3, FOXD1, FOXJ3, FOXK2, FOXL1, FOXN2, FOXN3, FOXO3, FOXO4, FOXP1, FOXP2, FOXS1, FP565171.1,
FPGS, FPGT, FPGT-TNNI3K, FPR1, FRA10AC1, FRAS1, FRAT1, FRG1, FRG1-DT, FRG1BP, FRG1CP, FRG1HP, FRG1JP, FRMD3, FRMD4A, FRMD4B, FRMD6, FRMD6-AS1, FRMPD4, FRRS1, FRS3, FRY, FRYL, FSAF1, FSCN2,
FSD1L, FSD2, FSIP2, FST, FSTL3, FTCD, FTCDNL1, FTO, FTSJ1, FTSJ3, FTX, FUBP1, FUCA1, FUCA2, FUNDC1, FUNDC2, FUT5, FUT8, FUZ, FXN, FXR1, FXR2, FXYD1, FXYD6, FXYD7,
FYN, FYTTD1, FZD1, FZD5, FZD9, FZR1, G2E3, G3BP1, G3BP2, G6PC1, G6PC3, G6PD, GAA, GAB1, GABARAP, GABBR1, GABBR2, GABPA, GABPB1, GABPB2, GABRA5, GABRE, GACAT3, GAD1, GADL1,
GAK, GAL3ST1, GAL3ST4, GALK1, GALNS, GALNT11, GALNT12, GALNT14, GALNT4, GALNT8, GALT, GANC, GAPDHP16, GAPDHP50, GAREM1, GAREM2, GARIN5A, GARNL3, GARS1, GAS1RR, GAS2, GAS2L1, GAS5, GAS7, GASK1B,
GASK1B-AS1, GATA1, GATA2, GATA3, GATA3-AS1, GATA4, GATA6, GATA6-AS1, GATAD1, GATAD2A, GATAD2B, GATB, GATM, GBA1, GBA2, GBX1, GBX2, GCA, GCC1, GCDH, GCGR, GCH1, GCHFR, GCLC, GCLM,
GCNT1, GDA, GDE1, GDF11, GDF15, GDF5, GDF9, GDPD1, GDPD3, GDPD5, GDPGP1, GEM, GEMIN2, GEMIN4, GEMIN6, GEN1, GET1, GFAP, GFER, GFI1, GFI1B, GFM1, GFOD1, GFOD2, GFRA2,
GFUS, GFY, GGA1, GGA2, GGA3, GGACT, GGCTP1, GGPS1, GGT6, GGT7, GH1, GH2, GHR, GHRHR, GHRLOS, GID4, GIGYF2, GIMAP2, GIMAP6, GINM1, GINS1, GINS2, GINS4, GIPC1, GIPC2,
GIRGL, GIT1, GJC3, GK5, GLB1, GLB1L3, GLI1, GLI2, GLI3, GLIPR1, GLIPR1L1, GLIPR1L2, GLIS2, GLIS2-AS1, GLIS3, GLMP, GLOD5, GLRA2, GLRA3, GLRX3, GLTP, GLTPD2, GLUD1, GLUD1P2, GLYATL1-AS1,
GMCL1, GMFB, GMIP, GMNN, GMPR, GMPS, GMPSP1, GNA12, GNA14, GNA14-AS1, GNA15-DT, GNAI1, GNAI2, GNAI3, GNAQ, GNAS, GNAT1, GNB1, GNB1-DT, GNB1L, GNB5, GNG5B, GNG8, GNL3, GNPAT,
GNPDA2, GNPNAT1, GNPTAB, GNS, GOLGA1, GOLGA2, GOLGA5, GOLGA6A, GOLIM4, GOLM2, GOLPH3, GOLT1A, GON4L, GON7, GOPC, GORASP1, GORASP2, GOSR1, GOT2, GPAA1, GPAM, GPANK1, GPAT4, GPATCH11, GPATCH2L,
GPATCH4, GPER1, GPI, GPKOW, GPLD1, GPM6A, GPN2, GPN3, GPNMB, GPR101, GPR107, GPR108, GPR137, GPR146, GPR156, GPR157, GPR158, GPR160, GPR161, GPR162, GPR17, GPR180, GPR199P, GPR3, GPR35,
GPR37L1, GPR39, GPRC5A, GPRC5B, GPRC5D-AS1, GPRIN1, GPSM3, GPT2, GPX8, GRAMD1A, GRAMD1B, GRAMD1C, GRAMD2B, GRAP2, GRASLND, GRB2, GRHL2, GRHPR, GRIA1, GRIA4, GRIFIN, GRIK4, GRIN2A, GRIN2B, GRIN2C,
GRIN3A, GRIN3B, GRIPAP1, GRK2, GRK5, GRK6, GRM2, GRM4, GRM7-AS3, GRM8, GRN, GRPR, GRWD1, GSAP, GSDMB, GSE1, GSS, GSTA4, GSTCD, GSTK1, GSTM1, GSTM2, GSTM4, GSTO2, GSTP1,
GSTZ1, GTF2A1, GTF2A1-AS1, GTF2B, GTF2E2, GTF2F1, GTF2H2C, GTF2I, GTF2IP12, GTF2IP4, GTF2IRD1, GTF2IRD1P1, GTF3A, GTF3C1, GTPBP1, GTPBP3, GTPBP4, GTPBP6, GTSE1, GTSE1-DT, GUCA1A, GUCY1B1, GUCY1B2, GUF1, GUK1
